Organism: Homo sapiens
Source: Harmonizome dataset MW Enzyme Metabolite Associations
Set type: metabolite
Association: protein-metabolite associations from low-throughput or high-throughput metabolomics studies
Measurement: association by data aggregation

Genes (8):
ACADS, HADHA, EHHADH, ACADM, ECHS1, ACADSB, GCDH, ACOX3

Set: Crotonoyl-CoA
The (E)-isomer of but-2-enoyl-CoA. (Chemical Entities of Biological Interest Ontology, CHEBI_15473)
Link: https://www.kegg.jp/entry/C00877
